Organism: Homo sapiens
Source: Alliance of Genome Resources disease annotations
Evidence codes: IAGP association of genotype and phenotype; IDA direct assay

Associated genes (2):
- PLA2G2A (phospholipase A2 group IIA): implicated, IDA PMID:9695991
- UGT1A1 (UDP glucuronosyltransferase family 1 member A1): implicated, IAGP PMID:18392554

Further genes annotated to more specific terms (2):
POT1, ABCB4

Disease: cholecystolithiasis
Presence or formation of GALLSTONES in the GALLBLADDER.
Identifier: DOID:11151
Parent terms: is a cholelithiasis
Child terms with annotated genes: Gallstones (2)
